Organism: Mus musculus
Source: miEAA, NPInter mature

microRNAs (1):
- mmu-miR-182-5p

microRNA set: Cadm3
